Organism: Homo sapiens
Source: ChEA3 tissue library, muscle
Content: genes co-expressed with the factor in samples of this tissue

Co-expressed genes (300):
TSKU, CFAP20DC, RAB36, LRRC8E, ATP8B3, NADSYN1, TMED3, STPG1, AP1S3, DNAJC22, WIPF2, MOSPD2, TRIM11, SLC33A1, KCNG1, C6orf132, SPATS2, SLC35F6, ZDHHC24, SLC37A3, BCAS4, RAB42, DOCK7, CHEK2, AP1M1,
SMG9, JHY, EEF1AKMT3, SCAMP4, CEP89, BTBD19, TBL1X, TPGS2, FCHSD1, ABCB9, GNG4, NALF1, STXBP1, AACS, GALNT6, HACD3, A1BG, MR1, COMMD4, SLC25A43, TKT, MEAK7, CACNG8, ISG20L2, PROSER3,
MOB3A, P2RX4, FBXO27, CCDC163, CEP41, ANKRD42, RAD51D, DNAJC10, ZNF215, SLC35B4, RFT1, TMEM68, CRYBB2P1, MOCOS, SLC25A1, KHDC1, FBXL18, ORAI2, SLC1A5, SERP1, LPCAT1, OTUB2, IFT56, SLC35D4, CREB3L1,
CTBP2, HHIPL1, SPATA33, MYO3B, C12orf43, IMPDH1, DFFB, SLC7A14, MAPK13, CNGB1, SKA1, CPT1C, P3H1, SLC16A2, RPGRIP1L, MANSC1, MTAP, TCTN1, TRIM46, TRIM4, CYP2B7P, MYO10, RP11-15G8.1, PLPP2, TPBG,
ANKS6, B4GALT4, HPS4, MSH5, AGBL2, PEAK1, NOX5, IL17RA, ZNF391, ALDH18A1, TTPAL, FCHO1, CERS5, SEC24D, CHST6, CLBA1, RAB3D, CEP126, MPZL1, RBM23, RP11-566K19.12, FEZ1, RAB3B, CSTPP1, LIMK1,
SLC12A1, RILPL2, FAF2, STK31, EPS15P1, ANKLE2, SNX30, SEMA4F, DPF2, AP5Z1, ZNF621, CSMD2, ZSCAN22, TPST1, LGSN, SPIRE2, GYG2P1, GNAI3, ANKS3, KDELR1, KCNK6, ZFP82, CTAGE4, HM13, HRH4,
GNGT1, SOWAHC, TLCD2, POU5F1B, EDEM1, ACTG1P9, TDRD12, RSPRY1, SRGAP2C, EXT1, MMS22L, C2orf81, MESP2, PEDS1, POLN, PDXK, PRAF2, SLC16A13, ADH4, SLC38A9, HPSE, TRPV4, ELF4, SNTN, TSSC2,
KCTD1, RGS19, GLI2, YDJC, TCTN2, PLXNA3, MCFD2, RAB32, NME7, GNB1L, SLC39A11, BEND2, SHISA5, BASP1, SCLY, TTC8, RRBP1, TTC16, CARS1, CACNA1A, PRR3, RABL2B, GYPE, PSG7, TLCD3A,
CORO2A, FBXO22, SLC36A3, GLRA3, UGGT2, CDR2L, CCDC170, CTCFL, RAP1B, CIMIP5, TMEM39A, ZNF99, ASZ1, PRR27, CYBC1, XPO6, TP53, TFAP2A, TMEM231, CFAP157, LBHD1, SLC10A7, CTRC, NHS, IRAK1BP1,
TM9SF1, SLC46A1, SLC13A3, ACLY, TMEM121, TRABD2A, NLE1, MOV10L1, HOATZ, DUSP18, KCTD19, CLXN, DNAH7, KIF6, MTHFD1L, CNN2, PSMD9, CLSTN1, LRP11, PML, PDP2, SEC61A1, APBA2, SCD5, CA5B,
KDELR3, ZNF365, RNF215, TMED8, LRRIQ1, ADM2, HACD4, NPC1, CFAP221, ARPC1B, RNPEP, DZANK1, ARCN1, MCOLN2, TBC1D32, DDX18, PRCP, SF3B2, ZNF286B, TSLIG3C, SLC2A10, PSG8, FUT8, RNF222, VAT1,
SLC12A9, MARVELD2, SLC35C1, KCNE4, C4orf17, PPP1R3G, RIPPLY3, EXT2, PLA2G4D, CDR2, DUX4L26, RNF24, COL6A3, ZBTB8B, SH3PXD2B, S1PR2, SLC25A22, ASIC5, POFUT3, LYRM4, SFT2D2, TRIM56, SLC35A5, SEC23IP, SAG

Transcription factor: ZFP64 (ZFP64 zinc finger protein)
